# Cytochrome bc1-complex (EC 1.10.2.2), mitochondrial (mouse)

Organism: Mus musculus
Source: Enrichr library CORUM
Set type: subunits of a protein complex or assembly
Resource: http://mips.helmholtz-muenchen.de/genre/proj/corum/

Genes (10):
- Cyc1 (cytochrome c-1)
- mt-Cytb (cytochrome b, mitochondrial)
- Uqcr10 (ubiquinol-cytochrome c reductase, complex III subunit X)
- Uqcr11 (ubiquinol-cytochrome c reductase, complex III subunit XI)
- Uqcrb (ubiquinol-cytochrome c reductase binding protein)
- Uqcrc1 (ubiquinol-cytochrome c reductase core protein 1)
- Uqcrc2 (ubiquinol cytochrome c reductase core protein 2)
- Uqcrfs1 (ubiquinol-cytochrome c reductase, Rieske iron-sulfur polypeptide 1)
- Uqcrh-ps2 (ubiquinol-cytochrome c reductase hinge protein, pseudogene 2)
- Uqcrq (ubiquinol-cytochrome c reductase, complex III subunit VII)
